Disease: ovarian dysgenesis 2
Species: Rattus norvegicus
Database: Alliance of Genome Resources disease annotations
Description: A 46 XX gonadal dysgenesis that has material basis in mutation in the BMP15 gene on chromosome Xp11.
Identifier: DOID:0080494
Synonyms: BMP15-RELATED DISORDER; hypergonadotropic ovarian dysgenesis, X-linked; hypergonadotropic ovarian failure due to ovarian dysgenesis; ODG2
Parent terms: is a X-linked monogenic disease; is a 46 XX gonadal dysgenesis
Evidence codes: IEA electronic annotation

Associated genes (1):
- Bmp15 (bone morphogenetic protein 15): implicated via orthology, IEA based on BMP15 (Hsa)
